Organism: Candida albicans SC5314
Source: Gene Ontology annotations
Aspect: molecular function
Evidence codes: IBA biological aspect of ancestor

Genes annotated directly (1):
- CAALFM_C602800WA: enables, IBA

GO term: L-methionine (R)-S-oxide reductase activity
Catalysis of the reaction: [thioredoxin]-disulfide + L-methionine + H2O = L-methionine (R)-S-oxide + [thioredoxin]-dithiol.
Identifier: GO:0033745
Parent terms: is a oxidoreductase activity, acting on a sulfur group of donors, disulfide as acceptor
